GO term: inner ear morphogenesis
Species: Xenopus tropicalis
Database: Gene Ontology annotations
Description: The process in which the anatomical structures of the inner ear are generated and organized. The inner ear is the structure in vertebrates that contains the organs of balance and hearing. It consists of soft hollow sensory structures (the membranous labyrinth) containing fluid (endolymph) surrounded by fluid (perilymph) and encased in a bony cavity (the bony labyrinth). It consists of two chambers, the sacculus and utriculus, from which arise the cochlea and semicircular canals respectively.
Identifier: GO:0042472
Parent terms: is a embryonic morphogenesis; part of ear morphogenesis; part of inner ear development
Child terms with annotated genes: auditory receptor cell morphogenesis (3); otolith morphogenesis (3); semicircular canal morphogenesis (1); otic vesicle morphogenesis (1)
Aspect: biological process
Evidence codes: IBA biological aspect of ancestor

Genes annotated directly: involved in, IBA (4):
- chd7 (chromodomain helicase DNA binding protein 7)
- myo6 (myosin VI)
- sobp (sine oculis binding protein homolog)
- tmie (transmembrane inner ear)

Further genes annotated to more specific terms (8):
otop1 otop1.2 pdzd7 sox9 sparc ttc39c ush1c whrn
